Relations of Homo sapiens PCDHGA10 in curated interaction databases, through Pathway Commons

PCDHGA10 interacts with CLEC4A (BioGRID) [PMID 33961781]; ITGA8 (BioGRID) [PMID 33961781]; PCDHA11 (BioGRID) [PMID 33961781]; PCDHA12 (BioGRID) [PMID 33961781]; PCDHA4 (BioGRID) [PMID 33961781]; PCDHA8 (BioGRID) [PMID 33961781]; PCDHA9 (BioGRID) [PMID 33961781]; PCDHAC1 (BioGRID) [PMID 33961781]; PCDHB3 (BioGRID) [PMID 33961781]; PCDHB7 (BioGRID) [PMID 33961781]; PCDHGA4 (BioGRID) [PMID 33961781]; PCDHGA7 (BioGRID) [PMID 33961781]; PCDHGB2 (BioGRID) [PMID 33961781]; PTEN (BioGRID) [PMID 30631154]; TCL1A (BioGRID) [PMID 33961781]; VIRMA (BioGRID) [PMID 29507755].